DUSP22
Homo sapiens, Enrichr library BioPlex 2017

Set type: proteins that physically interact with the named protein or belong to its complex
Resource: http://bioplex.hms.harvard.edu/

Genes (38):
ARFIP2 C12orf75 CCNYL1 CSNK1G3 CTNNA2 CUEDC1 DIABLO EIF4E2 ERICH5 FBXO7 GNA11 GNA13 GNA14 GNAO1 GNAQ GNG5 HPCAL1 HRAS IKBIP INPP5A KCTD21 LAMTOR1 LAMTOR4 LARS2 NRN1
PAG1 PALM POTEF PTPRG RAP1A SPECC1L SRP54 SVIP UBTD2 ULBP2 ULBP3 VAMP3 YES1
